# mmu-miR-2183

Organism: Mus musculus
Source: Enrichr library TargetScan microRNA 2017
Set type: predicted targets of a microRNA
Resource: http://www.targetscan.org/

Genes (1335):
Aak1, Aasdhppt, Abat, Abcc4, Abhd1, Abhd12b, Abhd14b, Abhd5, Ablim1, Ace, Ackr4, ACSM2A, Actc1, Actn1, Actr1a, Actr1b, Acvr1b, Acvr2b, Acvrl1, Adam11, Adam22, Adamts15, Adamts18, Adamtsl3, Adarb1,
Adcy1, Adcy9, Adcyap1r1, Adgre5, Adgrf1, Adipor2, ADIRF, Ado, Adrb3, Aff1, Aff2, Agap3, Agbl4, Agfg1, Ago1, Ago4, Agtr1a, Ahnak2, Aida, Aimp2, Aipl1, Ak3, Ak4, Akain1, Akap5,
Alcam, Aldh1a3, Aldh7a1, Alk, Alkbh5, Amer1, Amer3, Ammecr1l, Amot, Angel1, Angptl1, Ankdd1a, Ankfy1, Ankrd22, Ankrd33b, Anks4b, Ano1, Ano5, Anp32e, Antkmt, Antxr2, Ap1g1, Ap2a2, Ap5z1, Apc,
APCDD1L, Aph1a, Arap3, Arel1, Arhgap24, Arhgap26, Arhgap28, Arhgap32, Arhgef18, Arhgef28, Arhgef3, Arid3b, Arid4b, Arih1, Arl1, Arl4a, Arl5b, Armc2, Arpc5l, Arpin, Arsb, Asph, Asxl3, Atad5, Atg101,
Atg14, Atg2b, Atp11c, Atp2b3, Atp2b4, Atp6v1g2, Atp8a1, Atp8b2, Atp9a, Atpaf1, Atxn1, Atxn2, Atxn7l3b, Awat2, Axin2, B3galnt2, B3galt2, B3galt6, B3gat1, Bace1, Bace2, Bach2, Bag2, Bcl2l13, Bcl2l2,
Bcl7b, Bcr, Bdkrb2, Bdp1, Bend3, Bend4, Bend7, Bgn, Bhlhe22, Bloc1s6, Bmf, Bmp2, Bmp7, Bnc2, BOD1L1, Bpnt2, Brd3, Brk1, Brwd1, Brwd3, Bsn, C11ORF95, C12ORF76, C15ORF52, C17ORF107,
C19ORF12, C1ORF115, C1ORF122, C1ORF141, C1ORF21, C1qtnf7, C21ORF62, C21ORF91, C2cd2, C2ORF68, C2ORF71, C2ORF80, C3ORF22, C5ORF24, C5ORF56, C5ORF63, C6ORF120, C6ORF89, C7ORF71, C8ORF86, C9, Cab39, Cab39l, Cacna1c, Cacna1e,
Cacna2d2, Calml4, Capn7, Carm1, Cbl, Cbr4, Cbx3, Cbx5, Cbx6, Ccdc120, Ccdc170, Ccdc3, Ccdc8, Ccdc85a, Ccdc88a, Ccer1, Ccn4, Ccne2, Ccnj, Ccnl1, Ccnt2, Ccpg1, Ccsap, Cd151, Cd180,
Cd22, Cd226, Cd34, Cd44, Cd47, Cd74, Cd80, Cd84, Cd9, Cdc25b, Cdc42ep3, Cdc42ep4, Cdcp1, Cdh22, Cdh6, Cdhr3, Cdk3, Cdk6, Cdon, Cdr2l, Cdrt4, Cdx2, Celf2, Cemip2, Cep85l,
Cers3, Cert1, Cfap97, Champ1, Chd5, Chd6, Chd7, Chd9, Chl1, Chmp1a, Chrnb2, Chrne, Chst11, Chst15, Ciita, Clcn5, Clcn6, Cldn1, Cldn16, Cldn19, Cldn22, Cldn23, Clec4e, Clic5, Clmn,
Cluh, Cnot6l, Cntnap1, Col12a1, Col19a1, Col6a2, Colgalt1, Coro6, Coxfa4l2, Cp, Cpa5, Cplx3, Crhr2, Crlf3, Cryaa, Csnk1g1, Csnk2a1, Cst8, Ctbp2, Ctc1, Ctdnep1, Ctdsp2, Ctnnal1, Ctnnbip1, Ctns,
Ctsd, Cttn, Cttnbp2nl, Cul3, Cux1, Cuzd1, Cxcl12, Cxcr2, CXORF56, Cyb561a3, Cyb5r3, Cybrd1, Cylc2, Cyp26b1, CYP2F1, Cyp39a1, D5Ertd579e, D630045J12Rik, Dapp1, Dazap1, Dcaf1, Dcaf6, Dchs2, Dclk1, Dclre1b,
Dcp2, Dctn4, Dcx, Ddx21, Ddx31, Ddx6, Dele1, Derl3, Dgcr2, Dgke, Dgkq, Dhcr7, Dhtkd1, Dhx15, Dicer1, Disc1, Dmrt1, Dnah5, Dnajb11, Dnajb12, Dnajc21, Dnajc25, Dnajc9, Dnm3, Dock3,
Dock9, Dph3, Dpp8, Drp2, Dtd1, Dthd1, Dtna, Dusp4, Dusp6, Eaf1, Ece1, Ect2l, Eda2r, Edem1, Edn2, Ednra, Eea1, Eef2k, Efnb1, Efnb2, Egflam, Ehd1, Ehd3, Ehf, Ehhadh,
Eid1, Eif2b3, Eif4a1, Eif4e3, Eif4ebp2, Eif4enif1, Elavl1, Elk4, Elmod2, Elovl5, Enah, Enkur, Eno4, Ensa, Entpd1, Eny2, Ep300, Epb41l5, Epha2, Epha3, Epm2aip1, Eppin, Erap1, Erbin, Ereg,
Ergic1, Erlin2, Etnk2, Etv3, Etv3l, Etv5, Exoc2, Exoc5, Exoc6, Exph5, Eya1, F5, Faim2, Fam124b, Fam135b, Fam149b, Fam177a, Fam220a, Fam53b, Fam53c, Fam89b, Fancf, Fat3, Fblim1, Fbln5,
Fbxl19, Fbxl7, Fbxo28, Fez2, Fgd6, Fgf12, Fgf13, Fign, Fkbp1a, Fkbp5, Flcn, Fmnl3, Fndc7, Folr2, Fos, Foxe3, Foxj2, Foxl1, Foxn2, Foxn4, Foxp2, FPGT-TNNI3K, Frat1, Frmd6, Frs2,
Fstl4, Fut4, Fut9, Fxyd6, Rufy3, Fyco1, Fzd3, G2e3, Gab1, Gabrg1, Gadl1, Gal3st3, Galnt10, Galnt16, Galnt4, Gata4, Gcc2, Gch1, Gcnt4, Gem, Gfod1, Gigyf1, Gins4, Gja1, Gja5, Gjd3,
Gle1, Gli3, Glipr2, Glp1r, Gm2a, Gm39501, Gmfb, Gna13, Gnao1, Gnb1l, Golga7b, Golm1, Gon7, Gpat4, Gpatch8, Gpkow, Gpm6a, Gpr137c, Gpr156, Gpr173, Gpr180, Gpr85, Gramd2a, Grb2, Gria3,
Gria4, Grk3, Gstcd, Guca1b, Gucd1, Gucy1a1, Gxylt2, Habp2, Habp4, Hcrtr1, Hdac4, Hdac8, Hdac9, Hdgf, Hectd3, Hectd4, Hepacam, Herc3, Hexim1, Hic2, Hif1an, Hif3a, Hirip3, HLA-B, HLA-DMB,
Hlx, Hnrnpa2b1, Hnrnpul2, Hook3, Hoxa7, Hoxb6, Hoxd11, Hs3st4, Hs6st1, Hs6st3, Hspa12a, Htt, Hus1, Hyou1, Dap, Iars1, Idh3a, Iffo2, Ifit2, Ifitm10, Ifnk, Ift46, Igf1, Igf2bp1, Ikbke,
Il16, Il18r1, Il1r1, Il25, Inhbe, Insig1, Insr, Insyn2a, Intu, Invs, Ipcef1, Ipo9, Iqgap1, Iqsec2, Irgq, Islr2, Ism2, Itga10, Itga2, Itgav, Itgb8, Itk, Itprid2, Itprip, Ivd,
Jakmip3, Jph1, Jph2, Jup, Kank2, Kat6a, Kat7, Kcna6, Kcnc1, Kcne3, Kcne4, Kcne5, Kcnh2, Kcnh8, Kcnj11, Kcnj12, Kcnj16, Kcnk16, Kcnq2, Kcns1, Kctd10, Kctd9, Kdm5c, Khnyn, KIAA0408,
KIAA0930, KIAA1147, Kif5c, Kit, Kitl, Klb, Klf12, Klf14, Klf9, Klhdc1, Klhl15, Klhl28, Klhl31, Klhl42, Klhl5, Kmt5a, Kpnb1, Krt32, Kxd1, Lamp2, Larp4, Lca5, Lclat1, Lcn6, Lemd1,
Leng8, Letm1, Lfng, Lgr4, LILRA4, Lmtk2, Lpgat1, Lrba, Lrp2bp, Lrrc1, Lrrc10, Lrrc17, Lrrc2, Lrrc4, Lrrc55, Lrrc56, Lrrc75b, Lrrc8b, Lrtm2, Lsamp, Lsm14a, Lsmem1, Ltbp2, Luzp1, Lypla2,
Lysmd1, Lzts1, Maco1, Madd, Mamstr, Man2a2, Map1b, Map2, Map3k4, Map3k9, Map9, Mapk1ip1l, Mapk9, Mapkbp1, Mapre3, Mapt, Marchf1, Marf1, Mark4, Masp1, Mat1a, Matn1, Mbd4, Mblac2, Mbnl1,
Mbnl3, MCCD1, Mcm8, Mcts1, Mdga1, Mecp2, Med12l, Med13l, Med8, Mef2c, Mef2d, Megf10, Meis3, Metap1, Metap2, Mettl8, Mex3a, Mfap2, Mfhas1, Mfn2, Mgam, Mgat4b, Mgrn1, Micos10, Mid1ip1,
Mid2, Mief2, Miox, Mipol1, Mkln1, Mkrn1, Mlh3, Mllt1, Mlxip, Mmab, Mmd, Mmp16, Mmp25, Mmut, Mn1, Mob3b, Mgat2, Morf4l2, Mospd1, Mr1, Mro, Mrpl30, Mrpl50, Mrps23, Mrtfb,
Ms4a2, MS4A6A, Msc, Msn, Mtch1, Mtcl3, Mtmr4, Mtr, Mturn, Muc16, Mxi1, Mxra7, Mybph, Mylk2, Myo16, Myo1b, Myo6, Myocd, Naa15, Naa25, Naa30, Naaladl2, Naga, Nampt, Nanos1,
Nap1l4, Napepld, Ncbp2, Nck1, Ncoa3, Ndfip1, Nebl, Necap2, Nedd4, Nedd4l, Negr1, Neo1, Neurod4, Nexmif, Nfatc3, Nfib, Nfs1, Nfyb, Ngef, Nherf1, Niban2, Ninj1, Nipal3, Nkd1, Nktr,
Nlrc3, Nod2, Nol7, Notch1, Cnp, Nptxr, Nr2c1, Nr2f2, Nr3c2, Nr4a3, Nrg1, Nrsn2, Nrxn2, Nsd1, Nsfl1c, Nsmf, Nt5dc3, Ntsr1, Nudt16, Nudt21, Nufip2, Numb, Nxpe3, Nxph2, Nxph3,
Odf2l, Ogfod2, Olfml2a, Onecut2, Opalin, Ophn1, Opn5, Ormdl3, Osbpl11, Osbpl3, Osbpl6, Osmr, Ostm1, Otud4, Otud5, Otulin, Pabir1, Pabpc4l, Pacs2, Pafah1b2, Pank1, Paqr3, Paqr5, Paqr8, Parg,
Parn, Parp1, Parp8, Parvg, Pate2, Patz1, Pawr, Pax6, Pax8, Pbx1, Pcnp, Pcnx3, Pcyox1l, Pdcd7, Pde12, Pde7b, Pdgfrb, Pdk1, Pdlim5, Pdpk1, Pdpr, Pdxk, Pdzd7, Peg3, Peli1,
Perp, Pex5, Pfkfb2, Pfkfb4, Pgam1, Pgap2, Pgap4, Pgm2l1, Pgm3, Phactr2, Phc1, Phf20, Phf20l1, Phf24, Phf8, Phgdh, Phip, Phka1, Phlda1, Phlpp2, Phospho1, Pianp, Piezo2, Pif1, Pigr,
Pip4k2c, Pkhd1, Pknox2, Pla2g2d, Plaa, Plag1, Plagl2, Plcl1, Plekha8, Plekhg1, Plekhm3, Pmepa1, POC1B-GALNT4, Podxl, Poldip2, Polh, Polr2g, POLR2J2, Pop1, Pou2f1, Pou2f2, Pou3f2, Ppara, Ppm1a, Ppm1b,
Ppp1r16a, Ppp1r16b, Ppp1r17, Ppp1r9a, Ppp6c, Prcp, Prdm2, Prdx6, Prelp, Mbp, Prickle1, Prickle2, Prkaa2, Prkce, Prkcq, Pkd2, Prlhr, Prpsap1, PRR23B, Prr29, Prr5l, Cap1, Prtg, Prxl2b, Psat1,
Psme3ip1, Psmg4, Ptafr, Ptcd3, Pten, Ptpn14, Ptpn2, Ptpn9, Ptprf, Ptprj, Ptprm, Ptprt, Pxn, Tns1, Pygo2, R3hdm2, Rab11fip2, Rab11fip4, Rab11fip5, Rab12, Rab15, Rab1a, Rab27a, Rab27b, Rab35,
Rab3b, Rab5b, Rab6a, Rabgap1, Rabif, Rai14, Ralgps2, Ramp3, Rap1gap2, Rapgef1, Raph1, Rasl12, Rassf2, Rbck1, Rbm44, Rbms1, Rbms3, Rbsn, Rbx1, Rc3h1, Reps1, Rest, Rftn2, Rfx7, Rgr,
Rgs5, Rgs6, Rhbdd1, Rhof, Rhoh, Rhoq, Rictor, Rimbp2, Rimkla, Rims4, Rnd2, Rnf114, Rnf125, Rnf139, Rnf141, Rnf182, Rnf214, Rnf215, Rnf40, Rnf43, Rnft1, Rnft2, Ror2, Rora, Rps25, Rps6ka1,
Rps6ka6, Rsrc2, Rtp1, Runx1, Rwdd3, Sack1c, Sack1d, Samd12, Sarm1, Sbno1, Scai, Cd36, SCD5, Scel, Scfd2, Scn2b, Scrn2, Sdc2, Sdc3, Sdhaf1, Sdk2, Sdr42e1, Sec16a, Sec22a, Sec22c,
Sec24a, Sec62, Sel1l3, Sema4f, Sema5a, Sema6d, Sephs1, Serf2, SERPINA1, Serpinb5, Serpinb8, Serping1, Sesn2, Sestd1, Setd1b, Setd7, Setx, Sfrp1, Sgk2, Sgsh, Sh2d3c, Sh3bgr, Sh3tc2, Shc3, Shc4,
Shisa6, Shmt1, Shprh, Shroom4, Sik1, Sim1, Skap2, Slc12a2, Slc12a6, Slc16a1, Slc17a5, Slc17a8, Slc19a2, Slc1a2, Slc1a3, Slc24a3, Slc24a4, Slc25a24, Slc25a25, Slc26a1, Slc2a12, Slc30a4, Slc34a2, Slc35a2, Slc35e2,
SLC35E2B, Slc35f6, Slc36a1, Slc38a2, Slc38a4, Slc4a1, Slc5a12, Slc5a3, Slc66a3, Slc6a19, Slc7a14, Slc7a1, Slc7a8, Slc8a3, Slc9a8, Slco3a1, Slu7, Smad2, Smg1, Smim12, Smim15, Smpd3, Smug1, Smurf1, Smyd1,
Snph, Sntb2, Snx31, Sobp, Socs2, Socs4, Socs6, Sohlh1, Son, Sorl1, Sp1, Sp4, Spast, Spata13, Spata18, Spcs3, Speg, Spire1, Spocd1, Spock1, Spon1, Sprn, Sptb, Srd5a2, Srl,
Srp72, Srp9, Srprb, Srrm4, Srsf6, Srxn1, Ssh1, St18, St3gal1, St8sia3, Stac, Stam, Stam2, Stard3, Stat3, Stat5a, Stimate, Stmn2, Ston1, Strada, Strn, Stt3a, Stx7, Stxbp5, Styx,
Suco, Suds3, Sulf1, Supt4a, Supt7l, Sybu, Syncrip, Syne2, Synpo, Syt2, Syt9, Tab1, Tab3, Taf4b, Tafa2, Tbc1d10a, Tbc1d14, Tbc1d23, Tbc1d5, Tbl1x, Tceanc2, Me1, Tcf24, Tead1, Tecpr1,
Tenm1, Tenm4, Tent4a, Tent5c, Terb2, Terf2, Tesk1, Tex19.1, Tex22, Tfeb, Tgfbr2, Tgfbr3, Thbs2, Thg1l, Thoc7, Thsd1, Tigit, Timeless, Timm13, Timm8a1, Timp2, Timp3, Tjp1, Tlcd4, Tm9sf3,
Tm9sf4, Tmcc3, Tmem106b, Tmem121b, Tmem126b, Tmem132d, Tmem164, Tmem169, Tmem178, Tmem181a, Tmem200b, Tmem201, Tmem220, Tmem235, Tmem252, Tmem26, Tmem260, Tmem263, Tmem61, Tmem63c, Tmem87a, Tmigd1, Tmod2, Tmtc3, Tnfrsf1b,
Tnks2, Tnni3k, Tnrc6c, Tom1l2, Tomm7, Tor1aip2, Tox, TP63, Tppp, Tpr, Traf4, Traf7, Trappc10, Trappc11, Treml2, Trib1, Trib2, Tril, Trim25, Trim66, Trim9, Triobp, Trmt112, Trp53inp1, Trpm4,
Trpv1, Tshz3, Tsnax, Tspan18, Tspan5, Ttc7, Ttn, Tubgcp4, Tusc1, TVP23C-CDRT4, Twsg1, Txlng, Ubac1, Ube2g2, Ube2ql1, Ubox5, Ubxn2a, Ufm1, Uhmk1, Unc119b, Uqcc3, Uqcrb, Usf1, Usp12, Usp15,
Usp29, Usp31, Usp37, Usp45, Usp46, Usp51, UTP14C, Utp23, Vamp3, Vapb, Vat1l, Vgll3, Vit, Vps26b, Vps37a, Vps37b, Vps53, Vsig10, Wars1, Wasf2, Wasl, Wdr20, Wdr33, Wdr35, Wdr37,
Wdr47, Wdr76, Wif1, Wnt1, Wnt3a, Wnt5a, Wwc2, Xpnpep3, Yap1, Yeats2, Yipf6, Ylpm1, Ypel2, Ythdf3, Zbtb34, Zbtb46, Zbtb7c, Zc3h14, Zc3hav1, Zdhhc18, Zdhhc21, Zdhhc3, Zdhhc9, Zfand5, Zfp106,
Zfp148, Zfp260, Zfp322a, Zfp367, Zfp36l2, Zfp382, Zfp385a, Zfp407, Zfp418, Zfp46, Zfp503, Zfp524, Zfp592, Zfp618, Zfp641, Zfp704, Zfp706, Zfp830, Zic1, Zic4, Zkscan5, Zmiz2, Zmynd11, Zmynd19, ZNF25,
ZNF552, ZNF648, ZNF80, ZNF850, Znhit6, Znrf1, Zw10, Zxdc
